Gene list: 3-Hydroxy-3-Methyl-Glutaric Acid
Species: Homo sapiens
Database: Harmonizome dataset DrugBank Drug Targets
Description: A dicarboxylic acid that is glutaric acid in which one of the two hydrogens at position 3 is substituted by a hydroxy group, while the other is substituted by a methyl group. It has been found to accumulate in urine of patients suffering from HMG-CoA lyase (3-hydroxy-3-methylglutaryl-CoA lyase, EC 4.1.3.4) deficiency. It occurs as a plant metabolite in Crotalaria dura. (Chemical Entities of Biological Interest Ontology, CHEBI_16831)
Link: http://www.drugbank.ca/drugs/DB04377
Set type: drug
Association: protein-drug associations by manual literature curation
Measurement: association by literature curation

Genes (1):
HMGCR
